Disease: Muenke syndrome
Species: Mus musculus
Database: Rat Genome Database disease ontology annotations
Description: A craniosyntosis characterized by autosomal dominant inheritance, uni- or bicoronal synostosis, macrocephaly, midfacial hypoplasia, and developmental delay that has material basis in a pro250 to agr (P250R) heterozygous mutation in the FGFR3 gene on chromosome 4p16.3.
Identifier: DOID:0060703
Synonyms: FGFR3-associated coronal synostosis; FGFR3-related craniosynostosis; MNKES; Muenke nonsyndromic coronal craniosynostosis; syndrome of coronal craniosynostosis
Parent terms: is a autosomal dominant disease; is a syndrome; is a craniosynostosis
Evidence codes: IAGP association of genotype and phenotype; ISO sequence orthology

Genes annotated directly (1):
- Fgfr3 (fibroblast growth factor receptor 3): IAGP from MouseDO; ISO from CTD; ISO from OMIM; 1 more
